Organism: Schizosaccharomyces pombe
Source: PomBase single-locus phenotype annotations

Genes whose perturbation gives this phenotype (2):
- mti2 (translation initiation factor IF-2Mt): mti2delta (deletion, Western blot assay) PMID:31350787
- cob1 (cytochrome b, Cob1 (predicted)): cob1delta (deletion, Other) PMID:22349564

Phenotype: decreased mitochondrial respiratory chain complex assembly
A cellular process phenotype observed in the vegetative growth phase of the life cycle in which the occurrence of assembly of one or more mitochondrial respiratory chain complexes is decreased.
Identifier: FYPO:0007122
Synonyms: decreased mitochondrial respiratory chain complex assembly during vegetative growth; decreased mitochondrial respiratory complex assembly; reduced mitochondrial respiratory chain complex assembly
Parent terms: is a abnormal protein-containing complex assembly
